Organism: Nakaseomyces glabratus CBS 138
Source: Gene Ontology annotations
Aspect: biological process
Evidence codes: IEA electronic annotation

Genes annotated directly: acts upstream of or within, IEA (4):
CAGL0C01441g, CAGL0H02431g, CAGL0H10252g, CAGL0K01991g

Further genes annotated to more specific terms (2):
CAGL0B01881g, CAGL0I07667g

GO term: tRNA methylation
The posttranscriptional addition of methyl groups to specific residues in a tRNA molecule.
Identifier: GO:0030488
Parent terms: is a RNA methylation; is a tRNA modification
Child terms with annotated genes: tRNA N1-guanine methylation (1); tRNA N2-guanine methylation (1)
